Gene set: reduced brood size WBPhenotype:0000154
Species: Caenorhabditis elegans
Database: WormEnrichr library RNAi Phenotypes WormBase 2018
Set type: genes associated with a phenotype

Genes (1002):
abi-1, acox-1.2, acox-1.3, acox-1.4, acs-1, acs-17, acs-2, acs-4, act-1, act-2, act-3, act-4, act-5, ada-2, adr-1, adsl-1, aex-5, aex-6, air-2, algn-11, algn-8, ant-1.3, aos-1, apa-2, apm-1,
apn-1, appg-1, apy-1, arf-1, arp-1, arp-11, arx-1, arx-3, arx-4, arx-5, arx-7, asd-1, asd-2, asg-1, ash-2, asns-1, ath-1, atn-1, atx-2, B0361.3, baf-1, bar-1, bath-43, bcas-2, bckd-1B,
ben-1, best-24, bli-5, blmp-1, bltp-3B, bre-3, brf-1, btbz-2, bud-13, bud-31, byn-1, C06A1.6, C08A9.3, C08F8.2, C09F9.2, C15A11.2, C16A3.5, C16C8.4, C25H3.7, C27D8.1, C27F2.10, C30F12.4, C31H5.6, C32F10.4, C33D9.13,
C45E1.5, C48B6.2, C50F4.6, C53D5.5, C56A3.8, cab-1, calu-1, cap-2, capg-1, capg-2, car-1, cash-1, cbp-2, cbp-3, ccnk-1, cdc-14, cdc-37, cdc-48.3, cdc-6, cdc-73, cdk-11.1, cdk-11.2, cdk-4, cdk-9, cdt-1,
cdt-2, ced-10, ceh-18, ceh-24, ceh-27, ceh-32, ceh-86, cept-1, cfim-1, cgt-1, cgt-2, cgt-3, chc-1, chch-3, chp-1, chs-1, chtb-1, chtl-1, citk-1, citk-2, cka-1, cka-2, ckb-1, ckb-2, ckb-3,
ckb-4, ckc-1, cki-1, ckr-1, clec-1, clec-171, clec-178, clik-1, clk-2, clpf-1, clr-1, cls-1, cls-2, cls-3, clsp-1, cmtr-1, cnt-2, cogc-2, col-35, col-48, col-84, col-98, comt-1, comt-3, comt-4,
comt-5, copa-1, copb-1, cor-1, cox-15, cox-4, cox-5A, cox-5B, cox-6C, cox-7C, cpar-1, cpb-1, cpsf-1, cra-1, crn-6, crt-1, csc-1, csn-1, csn-4, csn-5, csnk-1, csr-1, cts-1, ctsa-2, cul-1,
cul-2, cya-1, cyb-1, cyc-2.1, cye-1, cyh-1, cyk-1, cyp-33E2, cyp-42A1, cytb-5.2, D2030.3, D2062.4, D2096.6, dab-1, daf-38, dap-3, dars-2, dcn-1, ddx-10, ddx-23, dgtr-1, dhc-1, dhfr-1, dhhc-6, dhs-21,
dig-1, din-1, div-1, dlc-1, dld-1, dlg-1, dli-1, dmsr-2, dna-2, dnj-13, dnj-21, dnj-22, dnsn-1, dop-5, dpsm-1, dpy-22, dpy-23, dpy-28, dpy-4, dre-1, drh-3, drp-1, dsh-1, dsh-2, dtmk-1,
duo-1, dvc-1, dxbp-1, dyn-1, E02H1.1, E04F6.4, eaf-1, ears-2, eas-1, eat-3, ebax-1, ecps-1, ect-2, eef-1A.1, eef-1A.2, eef-1B.1, eef-1G, eef-2, egg-3, egl-18, egl-27, ehbp-1, eif-2alpha, eif-2Bbeta, eif-2Bdelta,
eif-2Bgamma, eif-3.F, eif-6, elac-2, elb-1, ell-1, elo-2, elo-3, elt-1, elt-2, elt-6, emc-6, emg-1, end-1, enpl-1, eps-8, ept-1, erd-2.1, erd-2.2, erh-1, erm-1, esyt-2, etr-1, evl-14, evl-18,
exo-3, exoc-8, exos-4.1, exos-9, F01G4.6, F09C6.10, F09E10.5, F09F7.5, F10E9.4, F11A10.5, F13C5.2, F13E6.2, F14H3.6, F19B6.1, F21H12.3, F22F7.2, F23B12.7, F23F1.5, F23H11.5, F25H2.4, F27C1.3, F29B9.11, F30A10.13, F30A10.2, F30A10.9,
F34D10.3, F35A5.8, F35G12.5, F36A2.7, F36G9.3, F37A4.6, F37C12.14, F43G6.16, F44E5.1, F45G2.8, F46F11.1, F48G7.9, F49E10.2, F49E11.7, F54C9.9, F54D5.5, F54E2.1, F55F8.2, F55F8.3, F56F11.4, F57B10.8, fah-1, fahd-1, fat-2, fat-6,
fat-7, fbf-2, fbxa-103, fdps-1, fer-1, fkb-6, fkh-6, flap-1, fln-1, flr-1, fnta-1, frh-1, frm-3, ftt-2, fzo-1, fzr-1, gad-1, garr-1, gck-1, gck-4, gdh-1, gdi-1, gen-1, gfat-2, gfi-2,
gip-2, gld-2, gldi-1, glit-1, glp-1, gls-1, gmpr-1, gna-2, goa-1, gogo-1, gon-14, gpr-1, grdn-1, gro-1, gsp-2, gsp-3, gsp-4, gspd-1, gst-25, gsto-1, gtf-2F1, gtnt-39, gyg-1, H06I04.3, H18N23.2,
H20J04.4, H31G24.1, H35B03.2, ham-3, hars-1, hcp-4, hda-1, hda-2, helq-1, hil-6, hil-8, him-10, him-4, hinf-1, hipr-1, his-32, his-37, his-41, his-45, his-9, hlh-1, hlh-30, hmg-1.2, hmg-3, hmg-4,
hnd-1, hpo-18, hrg-2, hrpa-1, hrpl-1, hrpu-1, hsp-1, hsp-3, hsp-6, hsp-60, hsr-9, htp-3, htz-1, hum-8, ifa-1, ifbp-1, ife-1, ife-2, ife-3, ife-5, ifg-1, ify-1, ima-3, imb-1, imp-2,
irx-1, isw-1, isy-1, jac-1, jun-1, K03B4.1, K04C2.2, K04G2.4, K04G7.1, K05C4.2, K07E1.1, K07G6.1, K08F4.3, K12H4.5, kbp-1, kbp-3, kbp-4, kin-10, kin-18, kin-20, klc-1, klc-2, klf-1, klf-3, klp-12,
klp-16, klp-19, klp-3, knl-3, laat-1, lag-1, lag-2, larp-1, lars-1, lars-2, ldp-1, leo-1, let-2, let-363, let-413, let-502, let-522, let-526, let-60, let-607, let-630, let-653, let-70, let-754, let-858,
letm-1, lig-1, lin-11, lin-12, lin-35, lin-40, lin-53, lin-61, lin-66, lipt-1, lmn-1, lon-2, lpd-2, lpd-6, lpd-9, lpin-1, lron-2, lron-9, lrr-1, lsm-1, lsm-4, lst-1, lsy-2, mab-31, mac-1,
madf-11, mag-1, map-2, maph-1.1, mapk-15, mat-3, mccc-2, mcd-1, mdf-1, mdf-2, mdh-2, mdt-10, mdt-19, mdt-8, mec-12, mec-8, mek-2, memi-3, mep-1, mex-5, mig-6, mix-1, mlt-2, mlt-9, mml-1,
moa-2, moe-3, mog-4, mop-25.1, mop-25.2, mpk-1, mrg-1, mrpl-1, mrpl-10, mrpl-16, mrpl-2, mrpl-20, mrpl-22, mrpl-23, mrpl-24, mrpl-28, mrpl-32, mrpl-37, mrpl-38, mrpl-40, mrpl-47, mrpl-48, mrpl-50, mrpl-51, mrpl-54,
mrps-12, mrps-14, mrps-18B, mrps-18C, mrps-21, mrps-27, mrps-30, mrps-34, mrps-5, mrps-9, mspn-1, mtl-1, mtl-2, mtm-3, myo-1, mys-1, nas-7, nath-10, ncr-1, ndg-4, ndk-1, ndua-2, ndub-11, ndub-2, ndub-3,
ndub-6, ndub-7, ndub-8, nduf-11, nduf-2.2, nduf-5, nduf-6, nduf-7, ndus-8, nduv-2, nemp-1, nex-2, nfs-1, nhr-6, nhr-60, nhr-61, nhr-64, nhr-86, nhx-2, nob-1, nog-1, nol-14, nol-16, nol-9, nono-1,
npl-4.2, npp-2, npp-20, npp-4, npr-12, npr-22, npr-3, nprt-1, nrf-5, nrf-6, nstp-3, ntl-2.1, ntl-3, nuaf-1, nud-1, nuo-1, nuo-6, nyn-1, odd-2, oig-3, oma-1, oma-2, osg-1, osm-11, ost-1,
ostb-1, pab-1, pab-2, pafo-1, paqr-2, par-1, par-3, par-5, par-6, parp-1, patr-1, pbrm-1, pcp-5, pcyt-1, pcyt-2.2, pdcd-2, pdha-1, pdhb-1, pdi-2, pdi-6, peb-1, pept-1, perm-3, pes-7, pfd-2,
pfn-1, pfn-2, pgm-3, pgph-1, pgph-2, pgph-3, pha-1, phb-2, phip-1, pho-1, pigv-1, plc-1, plk-1, plk-2, plst-1, pmk-2, pold-2, pole-2, ppfr-4, pptr-1, pptr-2, pqn-41, pqn-59, pri-1, prmt-1,
pro-1, pro-2, prp-19, prp-21, prp-31, prp-38, prpf-4, prps-1, prx-2, prx-5, pry-1, psf-3, ptc-1, ptc-2, ptr-24, ptr-25, ptr-4, qua-1, R02F2.7, R04F11.2, R05D3.8, R08C7.1, R08F11.1, R09B5.11, R144.11,
rab-10, rab-5, rab-7, rab-8, rack-1, rad-51, rae-1, ran-1, ran-5, rba-1, rbm-22, rbm-39, rbm-42, rbx-1, rege-1, rev-1, rfp-1, rga-8, rha-2, riok-1, rme-1, rme-2, rnp-7, rog-1, rpa-2,
rpac-19, rpb-11, rpb-12, rpb-6, rpb-8, rpl-17, rpl-18, rpl-23A.1, rpl-23A.2, rpl-36A, rpl-38, rpl-4, rplp-2.1, rpn-9, rpoa-12, rpom-1, rps-10, rps-13, rps-14, rps-27A, rps-8, rrp-8, rskn-2, rsp-1, rsp-2,
rsp-8, rsr-2, rtfo-1, ruvb-2, sam-10, sams-3, sams-5, san-1, sap-49, sas-5, sas-6, sbp-1, sco-1, scyl-1, sdhb-1, sdz-24, sdz-28, sec-10, sec-23, sec-3, sec-31, sec-61.G, sec-8, ser-3, set-1,
set-16, sex-1, sft-4, sgo-1, sgt-1, shn-1, sig-7, skn-1, skr-1, skr-10, skr-15, skr-17, skr-7, slc-25A37, slc-36.4, sld-2, sluh-7, sma-1, smk-1, smn-1, smo-1, smz-1, smz-2, sna-2, snpc-1.1,
snpc-3.4, snpc-4, snr-1, snr-2, snr-3, snr-6, snrp-200, snx-1, snx-27, sod-2, sod-3, sop-3, sor-1, sox-2, spcs-2, spdl-1, spe-15, spe-26, spg-7, spo-11, spt-5, sptf-3, spv-1, sqt-3, sqv-5,
sqv-6, src-2, sre-44, srh-16, srw-44, stim-1, stip-1, stn-1, str-30, subs-4, sucl-1, sucl-2, sumv-2, sun-1, sups-1, sur-6, swd-2.2, swsn-1, swsn-6, syd-9, syf-1, syf-2, sym-1, syx-4, syx-5,
syx-7, T01H3.2, T06D8.2, T07F8.4, T08B1.1, T09A5.5, T19B10.2, T20B12.3, T22H9.1, T23D8.3, T25G3.3, T27E4.7, T28D6.5, T28D6.6, T28F2.2, taf-1, taf-12, taf-5, tag-267, tag-273, tag-335, tba-4, tbb-1, tbb-2, tbg-1,
tbp-1, tbx-8, tbx-9, tcer-1, tct-1, teg-4, ten-1, tfg-1, tiar-1, tif-1A, tin-10, tin-9.1, tin-9.2, tir-1, tmem-131, tnc-2, tni-3, tomm-22, top-1, tor-1, tor-2, tpst-1, tpxl-1, tric-1B.1, trpp-11,
tsr-2, ttx-3, txdc-9, tyms-1, uaf-1, uba-1, ubc-1, ubc-13, ubc-18, ubc-20, ubc-7, ubl-5, ucr-1, ula-1, ulp-2, unc-11, unc-116, unc-120, unc-15, unc-37, unc-44, unc-52, unc-59, unc-60, unc-62,
unc-73, unc-78, utp-11, utp-14, utx-1, vab-10, vab-19, vab-9, vars-1, vgln-1, vha-20, vha-5, vha-8, vhp-1, VM106R.1, vps-11, vps-16, vps-2, vps-26, vps-37, vtip-1, W01C8.5, W03F9.1, W04B5.5, W05F2.3,
W05F2.4, W05F2.6, W09D6.4, wac-1.2, wbp-2, wdr-46, wee-1.3, wts-1, wve-1, xpd-1, xpo-2, Y18D10A.23, Y23H5A.8, Y25C1A.6, Y38E10A.24, Y39A3CR.5, Y42G9A.3, Y42H9B.3, Y45F10D.7, Y47G6A.14, Y47G6A.15, Y47G6A.18, Y48A6C.4, Y48A6C.6, Y48G1C.8,
Y52B11A.10, Y54E10BL.1, Y57A10A.27, Y57A10A.4, Y57A10A.5, Y71F9AL.2, Y73B3B.1, Y73B3B.3, Y77E11A.7, Y82E9BR.2, Y87G2A.1, Y95D11A.1, yars-1, yju-2, ykt-6, ZC262.7, ZC434.4, zfp-1, zfp-2, ZK1127.4, ZK1248.11, ZK512.2, ZK686.2, ZK686.3, ZK792.5,
ZK809.8, ZK856.11
